Organism: Homo sapiens
Source: Probes & Drugs

Targets (9):
- ALDH1A1 (aldehyde dehydrogenase 1 family member A1): biochemical pActivity 4.45
- CASP1 (caspase 1): biochemical pActivity 5.0
- CASP7 (caspase 7): biochemical pActivity 5.1
- GAA (alpha glucosidase): biochemical pActivity 4.55
- GLA (galactosidase alpha): biochemical pActivity 4.45
- HPGD (15-hydroxyprostaglandin dehydrogenase): biochemical pActivity 5.05
- HSD17B10 (hydroxysteroid 17-beta dehydrogenase 10): biochemical pActivity 4.6
- KDM4E (lysine demethylase 4E): biochemical pActivity 4.55
- PAH (phenylalanine hydroxylase): biochemical pActivity 5.52

Compound: HYDRASTININE
